Organism: Homo sapiens
Source: Probes & Drugs

Targets (6):
- CMA1 (chymase 1): biochemical pActivity 6.85
- CTRC (chymotrypsin C): biochemical pActivity 8.62
- CTSG (cathepsin G): biochemical pActivity 8.64
- ELANE (elastase, neutrophil expressed): biochemical pActivity 6.64
- F2 (coagulation factor II, thrombin): biochemical pActivity 5.64
- PRSS1 (serine protease 1): biochemical pActivity 6.7

Compound: PD179189
